Organism: Homo sapiens
Source: miEAA, miRPathDB GO Cellular component mature

microRNAs (9):
- hsa-miR-1184
- hsa-miR-22-3p
- hsa-miR-3158-5p
- hsa-miR-3162-3p
- hsa-miR-3908
- hsa-miR-4668-5p
- hsa-miR-615-3p
- hsa-miR-675-5p
- hsa-miR-92a-3p

microRNA set: histone deacetylase complex
